Organism: Homo sapiens
Source: Gene Ontology annotations
Aspect: biological process
Evidence codes: IBA biological aspect of ancestor; IDA direct assay; IEA electronic annotation; IMP mutant phenotype

Genes annotated directly (3):
- PRDM9 (PR/SET domain 9): acts upstream of or within, IMP PMID:21750151 | involved in, IBA; IEA
- RAD51AP1 (RAD51 associated protein 1): involved in, IDA PMID:17996711
- REDIC1 (regulator of DNA class I crossover intermediates 1): involved in, IEA

GO term: positive regulation of reciprocal meiotic recombination
Any process that increases the frequency, rate or extent of recombination during meiosis. Reciprocal meiotic recombination is the cell cycle process in which double strand breaks are formed and repaired through a double Holliday junction intermediate.
Identifier: GO:0010845
Parent terms: is a regulation of reciprocal meiotic recombination; is a positive regulation of meiotic nuclear division; is a positive regulation of DNA recombination
Regulates: positively regulates reciprocal meiotic recombination
